Organism: Drosophila melanogaster
Source: Alliance of Genome Resources curated wild-type expression

Genes expressed here (5):
- CadN (Cadherin-N): (third instar larval stage, immunohistochemistry) PMID:22542600
- DAAM (Dishevelled Associated Activator of Morphogenesis): (third instar larval stage, immunohistochemistry) PMID:26180192
- ey (eyeless): (third instar larval stage, in situ reporter) PMID:20702697; (third instar larval stage, in situ reporter)
- neur (neuralized): (third instar larval stage, in situ reporter) PMID:20702697; (third instar larval stage, in situ reporter)
- scb (scab): (third instar larval stage, in situ reporter) PMID:20702697; (third instar larval stage, in situ reporter)

Structure: core layer of the larval mushroom body
Middle layer of the third instar larval mushroom body, encompassing the pedunculus and lobes. It is surrounded by the inner layer. The larval-born alpha'/beta' type Kenyon cells are contained in this layer.
Identifier: FBbt:00110203
Parent terms: is a synaptic neuropil layer; is a mushroom body neuropil subdivision; part of embryonic/larval mushroom body
